Uperoleia mjobergii: curated Gene Ontology annotations
Source: UniProt-GOA
Evidence codes: IDA direct assay

other organism cell membrane (cellular component, GO:0044218)
- P82042 (Uperin-3.5): located in, IDA PMID:33431675

protein homodimerization activity (molecular function, GO:0042803)
- P82042: enables, IDA PMID:33431675

cytolysis in another organism (biological process, GO:0051715)
- P82042: involved in, IDA PMID:33431675

defense response to Gram-positive bacterium (biological process, GO:0050830)
- P82042: involved in, IDA PMID:33431675
